microRNA set: EIF1AXP1
Species: Homo sapiens
Database: miEAA, NPInter precursor

microRNAs (4):
hsa-mir-206, hsa-mir-411, hsa-mir-122, hsa-mir-98
